lamellar body
Sus scrofa, Gene Ontology annotations

A membrane-bounded organelle, specialized for the storage and secretion of various substances (surfactant phospholipids, glycoproteins and acid phosphates) which are arranged in the form of tightly packed, concentric, membrane sheets or lamellae. Has some similar properties to, but is distinct from, a lysosome.

Identifier: GO:0042599
Synonyms: lamellar granule; membrane-coating granule
Parent terms: is a secretory granule
Child terms with annotated genes: alveolar lamellar body (4); epidermal lamellar body (4); lamellar body membrane (3)
Aspect: cellular component
Evidence codes: IEA electronic annotation

Genes annotated directly (1):
- ABCA3 (ATP binding cassette subfamily A member 3): located in, IEA

Further genes annotated to more specific terms (7):
KLK5, TMEM63B, KLK7, ABCA12, CTSH, NAPSA, SPINK5
